Organism: Gallus gallus
Source: Gene Ontology annotations
Aspect: biological process
Evidence codes: IEA electronic annotation; ISS sequence or structural similarity

Genes annotated directly (3):
- TCF15 (transcription factor 15 (basic helix-loop-helix)): involved in, ISS
- HSPA9 (heat shock protein family A (Hsp70) member 9): involved in, IEA; ISS
- NFE2L2 (nuclear factor, erythroid 2 like 2): involved in, IEA

GO term: negative regulation of hematopoietic stem cell differentiation
Any process that stops, prevents or reduces the frequency, rate or extent of hematopoietic stem cell differentiation.
Identifier: GO:1902037
Synonyms: down regulation of haematopoietic stem cell differentiation; down regulation of haemopoietic stem cell differentiation; down regulation of hematopoietic stem cell differentiation; down regulation of hemopoietic stem cell differentiation; down-regulation of haematopoietic stem cell differentiation; down-regulation of haemopoietic stem cell differentiation
Parent terms: is a negative regulation of hematopoietic progenitor cell differentiation; is a regulation of hematopoietic stem cell differentiation; is a negative regulation of stem cell differentiation
Regulates: negatively regulates hematopoietic stem cell differentiation
